Organism: Mus musculus
Source: Gene Ontology annotations
Aspect: cellular component
Evidence codes: IBA biological aspect of ancestor; IDA direct assay; IEA electronic annotation; IMP mutant phenotype; ISO sequence orthology; ISS sequence or structural similarity

Genes annotated directly (15):
- Rcc2 (regulator of chromosome condensation 2): located in, IEA; ISO
- Prc1 (protein regulator of cytokinesis 1): is active in, IBA
- Cenpe (centromere protein E): located in, ISO
- Eml1 (echinoderm microtubule associated protein like 1): colocalizes with, IMP PMID:24859200
- Cttn (cortactin): located in, IDA (existence overlaps telophase) PMID:22282019
- Hnrnpu (heterogeneous nuclear ribonucleoprotein U): located in, ISS; IEA; ISO
- Map9 (microtubule-associated protein 9): located in, IDA (existence starts and ends during mitotic anaphase) PMID:18782428; IDA (existence starts and ends during mitotic telophase) PMID:18782428; IDA (existence starts and ends during mitotic cytokinesis) PMID:18782428
- Kif18a (kinesin family member 18A): is active in, IBA | located in, IDA (part of spermatogonium) PMID:20981276
- Kif20b (kinesin family member 20B): located in, ISS; IEA; ISO
- Ttc28 (tetratricopeptide repeat domain 28): located in, ISO PMID:23036704
- Numa1 (nuclear mitotic apparatus protein 1): located in, ISS; IEA; ISO
- Kif18b (kinesin family member 18B): is active in, IBA
- Map10 (microtubule-associated protein 10): is active in, IBA | located in, ISS; ISO
- Aurkb (aurora kinase B): located in, IDA PMID:14751927
- Or2a7 (olfactory receptor family 2 subfamily A member 7): located in, ISO

GO term: mitotic spindle midzone
The area in the center of the anaphase spindle consisting of microtubules, microtubule bundling factors and kinesin motors where the spindle microtubules from opposite poles overlap in an antiparallel manner.
Identifier: GO:1990023
Parent terms: is a spindle midzone; part of mitotic spindle
